Organism: Schizosaccharomyces pombe
Source: PomBase single-locus phenotype annotations

Genes whose perturbation gives this phenotype (2):
- cdc23 (MCM-associated protein Mcm10): cdc23-ND4 (partial_amino_acid_deletion, Not assayed or wild type, Enzyme assay data) PMID:14766746
- pcn1 (DNA polymerase delta processivity factor): pcn1-6 (amino_acid_mutation, Not assayed or wild type, Enzyme assay data) PMID:8663159; pcn1-6 (amino_acid_mutation, Not assayed or wild type, Enzyme assay data) PMID:9592143; pcn1-L68S (amino_acid_mutation, Not assayed or wild type, Enzyme assay data) PMID:9592143

Phenotype: abolished positive regulation of DNA-directed DNA polymerase activity
A regulation phenotype observed in the vegetative growth phase of the life cycle in which positive regulation of DNA-directed DNA polymerase activity does not occur.
Identifier: FYPO:0004392
Synonyms: abolished positive regulation of DNA-directed DNA polymerase activity during vegetative growth; positive regulation of DNA-directed DNA polymerase activity abolished
Parent terms: is a abnormal regulation of catalytic activity
